diphthamide deficiency syndrome
Homo sapiens, Alliance of Genome Resources disease annotations

An inherited metabolic disorder characterized by global developmental delay, short stature, dysmorphic craniofacial features, and sparse hair that has material basis in deficient diphthamidylation of the eukaryotic translation Elongation Factor 2 protein (gene: EEF2).

Identifier: DOID:0070476
Synonyms: craniofacial dysplasia-short stature-ectodermal anomalies-intellectual disability syndrome; DEDSSH; developmental delay with short stature, dysmorphic facial features, and sparse hair
Parent terms: is a autosomal recessive disease; is a hypotrichosis; is a Dwarfism; is a Developmental Disabilities; is a amino acid metabolic disorder
Child terms with annotated genes: diphthamide deficiency syndrome 1 (1); diphthamide deficiency syndrome 2 (1); neurodevelopmental disorder with short stature, prominent forehead, and feeding difficulties (1)
Evidence codes: IEA electronic annotation

Associated genes (2):
- DPH1 (diphthamide biosynthesis 1): implicated via orthology, IEA based on DPH1 (Sce)
- DPH2 (diphthamide biosynthesis 2): implicated via orthology, IEA based on DPH2 (Sce)

Further genes annotated to more specific terms (1):
- DPH5 (diphthamide biosynthesis 5)
